GW767488X
Homo sapiens, Probes & Drugs

Targets (44):
- CDK16 (cyclin dependent kinase 16): inhibitor; biochemical pActivity 6.58
- IRAK3 (interleukin 1 receptor associated kinase 3): inhibitor; biochemical pActivity 7.19
- CSNK2A2 (casein kinase 2 alpha 2): inhibitor; biochemical pActivity 7.24
- BMP2K (BMP2 inducible kinase): inhibitor; biochemical pActivity 6.75
- CDK17 (cyclin dependent kinase 17): inhibitor; biochemical pActivity 6.7
- NQO2 (N-ribosyldihydronicotinamide:quinone dehydrogenase 2): inhibitor; biochemical pActivity 5.91
- MELK (maternal embryonic leucine zipper kinase): inhibitor; biochemical pActivity 5.83
- PRKD2 (protein kinase D2): inhibitor; biochemical pActivity 7.54
- ULK1 (unc-51 like autophagy activating kinase 1): inhibitor; biochemical pActivity 6.1
- STK16 (serine/threonine kinase 16): inhibitor; biochemical pActivity 7.16
- CDK9 (cyclin dependent kinase 9): inhibitor; biochemical pActivity 6.27
- CLK1 (CDC like kinase 1): inhibitor; biochemical pActivity 7.27
- CSNK2A1 (casein kinase 2 alpha 1): inhibitor; biochemical pActivity 6.98
- MAPK10 (mitogen-activated protein kinase 10): inhibitor; biochemical pActivity 6.97
- AAK1 (AP2 associated kinase 1): inhibitor; biochemical pActivity 7.63
- CIT (citron rho-interacting serine/threonine kinase): inhibitor; biochemical pActivity 6.0
- CDK6 (cyclin dependent kinase 6): inhibitor; biochemical pActivity 5.98
- CDK2 (cyclin dependent kinase 2): biochemical pActivity 6.35
- MAPK9 (mitogen-activated protein kinase 9): inhibitor; biochemical pActivity 6.87
- TTK (TTK protein kinase): inhibitor; biochemical pActivity 5.69
- CAMK1G (calcium/calmodulin dependent protein kinase IG): inhibitor; biochemical pActivity 5.76
- CLK4 (CDC like kinase 4): inhibitor; biochemical pActivity 7.47
- CDK10 (cyclin dependent kinase 10): inhibitor; biochemical pActivity 5.87
- ADCK1 (aarF domain containing kinase 1): inhibitor; biochemical pActivity 6.23
- TGFBR2 (transforming growth factor beta receptor 2): inhibitor; biochemical pActivity 6.67
- RIOK2 (RIO kinase 2): inhibitor; biochemical pActivity 6.69
- NLK (nemo like kinase): inhibitor; biochemical pActivity 5.66
- ACVR1 (activin A receptor type 1): inhibitor; biochemical pActivity 6.34
- PIK3C3 (phosphatidylinositol 3-kinase catalytic subunit type 3): inhibitor; biochemical pActivity 6.24
- GAK (cyclin G associated kinase): inhibitor; biochemical pActivity 6.42
- IKBKE (inhibitor of nuclear factor kappa B kinase subunit epsilon): inhibitor; biochemical pActivity 5.7
- NEK3 (NIMA related kinase 3): inhibitor; biochemical pActivity 6.33
- CSNK1A1 (casein kinase 1 alpha 1): inhibitor; biochemical pActivity 5.9
- IRAK4 (interleukin 1 receptor associated kinase 4): inhibitor; biochemical pActivity 5.79
- NEK9 (NIMA related kinase 9): inhibitor; biochemical pActivity 6.5
- IRAK1 (interleukin 1 receptor associated kinase 1): inhibitor; biochemical pActivity 7.1
- CSNK2A3 (casein kinase 2 alpha 3): inhibitor; biochemical pActivity 6.98
- PIP4K2C (phosphatidylinositol-5-phosphate 4-kinase type 2 gamma): inhibitor; biochemical pActivity 5.84
- MAPK8 (mitogen-activated protein kinase 8): inhibitor; biochemical pActivity 6.9
- CDK4 (cyclin dependent kinase 4): biochemical pActivity 7.42
- PHKG2 (phosphorylase kinase catalytic subunit gamma 2): inhibitor; biochemical pActivity 5.65
- GSK3B (glycogen synthase kinase 3 beta): biochemical pActivity 6.16
- PRKD3 (protein kinase D3): inhibitor; biochemical pActivity 7.35
- ROCK2 (Rho associated coiled-coil containing protein kinase 2): inhibitor; biochemical pActivity 5.84
